Gene list: FOXA2 (mouse)
Species: Mus musculus
Database: Enrichr library TRANSFAC and JASPAR PWMs
Set type: genes with a predicted binding motif of a transcription factor near the promoter
Resource: http://jaspar.genereg.net/html/DOWNLOAD/

Genes (1440):
1700001F09Rik, 1700034E13Rik, 1810065E05Rik, 2310079G19Rik, 4833420G17Rik, 4930447C04Rik, 4930503B20Rik, 4930526I15Rik, 4933402J07Rik, 4933402N03Rik, 4933405O20Rik, A930018P22Rik, Aacs, Aadacl2fm1, Aanat, AB124611, Abcc12, Abcc2, Abcd2, Abcd4, Abce1, Abhd5, Abi2, Ablim3, Abtb2,
Acaa1b, Acad11, Acap1, Acbd7, Acnat2, Acot3, Acp3, Actb, Actr1a, Actrt3, Adam1b, Adamts5, Adcy10, Adgrb2, Adgrf5, Adgrl2, Adra2b, Afap1l2, Ager, Agtr1a, Ahcyl2, Aifm3, Ajuba, Akap1, Akap5,
Aknad1, Akr1c12, Akr1c6, Alad, Alg1, Alg10, Alkbh8, Alms1, Alpk2, Mak, Alpk3, Alyreffm10, Amer2, Amtn, Amy2a2, Amy2a3, Amy2a4, Amy2a5, Amy2b, Ang4, Ang5, Angpt1, Angpt2, Ang3, Ankef1, Ankmy1,
Ankrd23, Ankrd29, Ano7, Ano8, Anpep, Antxr1, Anxa10, Anxa3, Ap2a1, Ap5z1, Apba3, Apcs, Apeh, Apoa1, Arhgap32, Arhgdib, Arhgef9, Arl10, Arl4c, Arl5c, Armh1, Asb15, Asb6, Asic5, Tat,
Atg3, Atoh1, Atp6v0a2, Atxn3, Atxn7l1, Atxn7l3, Aurkc, AW551984, Axin1, B3gnt5, B3gnt6, B4galt4, B9d2, Baat, Bag3, Bank1, Baz2b, Bbs7, BC002230, BC027072, BC049730, BC055004, BC057079, BC061212, BC061237,
BC089491, Bicc1, Bin1, Bms1, Borcs5, Bpifa5, Brat1, Bsdc1, Bsn, Btaf1, Btbd18, Bzw1, C1qtnf2, C80913, Ca1, Cabp5, Cabs1, Cacna1b, Cacnb4, Calr, Capn1, Cars2, Caskin1, Casp4, Casp6,
Casr, Cast, Cbx3, Ccdc166, Ccdc172, Ccdc6, Ccdc73, Ccdc77, Ccdc88b, Ccdc90b, Ccdc91, Ccdc92b, Cckar, Ccl28, Ccn2, Ccna2, Ccpg1, Ccser2, Cd177, Cd1d1, Cd200r2, Cd207, Cd22, Cd247, Cd28,
Cd53, Cd59a, Cd5l, Cd99l2, Cdc25c, Cdh18, Cdip1, Cdkl4, Ceacam9, Celf2, Cend1, Cenpb, Cenpu, Cep170, Cep78, Ces1f, Ces2g, Cfap96, Chadl, Chchd1, Chek2, Chia1, Chil3, Chm, Chn1,
Chrna2, Chst11, Chst5, Cilk1, Clca1, Clcn3, Cldn16, Cldn18, Cldn9, Clec4b1, Clec7a, Cln5, Clrn1, Clta, Clvs1, Cmah, Cmtm2a, Cnfn, Cntn1, Cntrl, Commd2, Commd5, Cops6, Coq10a, Coq8a,
Cox17, Cox6c, Cox7a2, Cox8a, Cpne9, Cpsf7, Cpt1b, Crispld2, Crls1, Crybg2, Csf2rb2, Csl, Ctnna3, Ctsl, Cwc27, Cxcl12, Cybb, Cylc1, Cylc2, Cyp2a12, Cyp2c37, Cyp2c54, Cyp2c68, Cyp2t4, Cyp2u1,
Cyp3a16, Cyp3a57, Cyp4a12a, Cyp4a12b, Cyp4a30b, Cyp4f18, Cyp4v3, Cypt1, Cypt2, Cypt3, CYPT7, CYPT8, D2hgdh, D3Ertd751e, Dcaf8l, Dcdc2b, Dclk2, Dcp1a, Dcp1b, Ddhd1, Ddx20, Def8, Defa21, Defa22, Defa24,
Defa6, Defb18, Defb2, Defb41, Defb6, Dennd10, Denr, Depdc7, Dera, Dgat2l6, Dguok, Dhcr24, Dhfr, Dhx58, Dhx9, Dip2c, Dleu7, Dlgap1, Dlk2, Crp, Dmrtc2, Dmtf1l, Dnaaf6rt, Dnaaf9, Dnah8,
Dnaja4, Dnajc19, Dnal1, Dnal4, Dnttip1, Dok2, Dolpp1, Drc1, Drc11l, Dsg1c, Dspp, Dus1l, DUSP13, Dym, Dynll2, Dynlt3, Dzip3, E2f2, Echdc1, Echdc3, Eci1, Ecm1, Ecrg4, Eddm3b, Eef2kmt,
Efcab7, Efna3, Lbp, Eif2b5, Eif4a3, Eif5, Eif5a, Elp3, Enam, Enho, Entpd1, Epcip, Epha1, Ephx4, Eral1, Ercc6l2, Erg28, Ermard, Esp31, Esp4, Esrp2, Etnk2, Exo5, F830045P16Rik, Fam110c,
Fam169b, Fam170b, Fam193a, Fam219b, Fam228a, Fam229b, Fam236f, Fam24b, Fancc, Fance, Fancf, Fastkd2, Fat2, Fat3, Fbxl18, Fbxo24, Fbxw14, Fbxw17, Fbxw19, Fbxw28, Ffar4, Fgb, Fgf12, Fgfbp3, Fgr,
Fhip1b, Filip1, Fkbp15, Fkbp6, Fmnl2, Fmo13, Fmo5, Fmo9, Foxd4, Foxi1, Fpr1, Frem1, Frk, Frmd4a, Frmd4b, Fryl, Fscb, Fsd1, Fsd1l, Fst, Fthl17a, Fut2, G6pc2, Gab3, Gabarapl1,
Gabrd, Gabrg3, Gabrr1, Gal3st2, Gapdhs, Gas7, Gatb, Gcn1, Gcnt1, Gdf6, Gdpd4, Get3, Ggh, Ggta1, Galt, Gjb2, Gjc3, Glb1l3, Glo1, Gm10375, Gm12253, Gm12888, Gm14743, Gm3867, Gm3985, Gm5113,
Gm5150, Gm5622, Gm57858, Gm5941, Gm6762, Gm773, Gmcl1, Gnat2, Gne, Gnl3, Gnpnat1, Golt1b, Gorab, Gpatch1, Gphn, Gpm6a, Gpr101, Gpr132, Gpr17, Gpr179, Gpr37, Gpr50, Gpr75, Gprasp2, Gramd2a,
Grem1, Grm2, Gtf2h2, Gtf2h5, Gtpbp3, Gvin1, Gzmk, Gzmn, H13, H1f4, H2ac10, H2al1m, H2al2b, H2al2c, H2az2, H2bc18, H2bc3, H2bc4, H3c3, H3c8, H3f5, H4c2, Habp2, Haus6, Hba-a2,
Hbb-b1, Hbb-b2, Hccs, Hdac9, Heatr3, Heatr9, Hephl1, Herc3, Hexb, Hhex, Higd1c, Hipk3, Hmcn1, Hmgxb4, Hnrnpa2b1, Hnrnpu, Hoxa5, Hoxc5, Hp, Hps1, Hrnr, Hsf2, Hspa4l, Hyal6, Iba57,
Ica1, Idh3a, Idi1, Ifi35, Ifit1bl1, Ifit1bl2, Ifna6, Ifnl3, Ift52, Igdcc3, Igfl3, Igll1, Igsf1, Ikbkg, Ikzf3, Il17f, Il4ra, Il6st, Ing4, Inhbc, Inhbe, Inip, Inpp4b, Insc, Ints10,
Ip6k2, Ipcef1, Iqce, Iqgap3, Irak1, Irak4, Irf5, Irf9, Islr, Itga2, Itga2b, Itga5, Itgb3bp, Itih2, Bri3, Itpkb, Jam3, Jdp2, Jund, Kbtbd7, Kcng2, Kcnh7, Kcnip1, Kcnj11, Kcnj13,
Kcnn4, Kctd14, Kdm5a, Kdm5b, Kin, Kl, Klf12, Klf9, Klhl15, Klhl29, Klhl38, Klkb1, Klra17, Kmt5a, Kpna3, Kpnb1, Kprp, Kptn, Krit1, Krt25, Krt39, Krt6b, Krtap20-2, Ksr2, Kxd1,
L2hgdh, Lamc2, Lamp1, Las1l, Lbhd2, Lce1b, Lcn11, Lcn5, Ldlr, Letm2, Lgr5, Lhx4, Lhx6, Lifr, Lin54, Lin7c, Lingo1, Lman1l, Lmod2, Lnx2, LOC100039614, LOC100039810, LOC100041223, Lpar5, Lpcat1,
Lpcat2, Lpcat3, Lpin2, Lrp11, Lrr1, Lrrc38, Lrrc49, Lrrc8e, Lrrn3, Lsg1, Lta4h, Ltbp3, Ltk, Ltv1, Ly96, Lynx1, Lypla1, Lyzl1, Lzts2, Maged2, Magee2, Mal, Man2b1, Maneal, Map4k4,
Mapk10, Masp2, Mbd1, Mbd2, Mbip, Mblac2, Mboat4, Mcts2, Mdfic2, Mdh1b, Mdh2, Mecr, Med16, Metrnl, Mettl13, Mettl21e, Mettl23, Mettl25b, Mff, Mical3, Micos10, Micu1, Miga2, Mitd1, Mlf1,
Mmd, Mmel1, Mms22l, Mogat1, Mogat2, Morf4l2, Mospd4, Mphosph8, Mpp7, Mpped2, Mrm2, Mrpl15, Mrpl30, Mrpl33, Mrpl48, Mrpl51, Mrpl54, Ms4a15, Msh3, Msr1, Mt4, Mterf3, Mtfr2, Mthfsd, Mtr,
Mtrex, Mucl1, Mymx, Myo9b, Myocd, N4bp3, Nalf1, Nanos1, Ncapd2, Nceh1, Nckap1l, Ncstn, Nde1, Ndst1, Ndufaf2, Ndufb10, Ndufb3, Ndufv3, Net1, Neurod2, Neurod6, Nfil3, Nfyc, Nifk, Nkiras1,
Nlrc5, Nlrp1a, Nlrp4f, Nlrp4g, Nlrp5, Nlrp9b, Nlrx1, Nme4, Nme9, Nmur1, Noa1, Nol4, Nop53, Nop56, Notch1, Nox1, Nptxr, Npy, Nr0b1, Nr1h2, Nt5c2, Nubp1, Nudt10, Nudt11, Nudt2,
Nup93, Nusap1, Nutf2, Nxpe3, Oas1d, Obscn, ODZ2, Olfml2b, OLFR301, OLFR43, OLFR64, Omd, Onecut1, Opalin, Or10a2, Or10ag52, Or10ag53, Or10ag58, Or10ak14, Or10al7, Or10d3, Or10d5j, Or10j2, Or10v9, Or11g2,
Or12d15, Or12e1, Or12j5, Or12k5, Or13a17, Or13c7d, Or13p4, Or14j5, Or14j7, Or1aa2, Or1e35, Or1j19, Or1n2, Or2bd2, Or2h2, Or2t44, Or2t46, Or2w2, Or2y16, Or2y17, Or2y1d, Or2y3, Or3a1c, Or4a15, Or4a69,
Or4a75, Or4a81, Or4b1, Or4b1d, Or4c107, Or4c114, Or4d10, Or4d10b, Or4d10c, Or4e5, Or4f4b, Or4k1, Or4k15, Or4k15b, Or4k15c, Or4k6, Or4n4b, Or4p7, Or51m1, Or51v8, Or52a5b, Or52ac1, Or52e15, Or52e8, Or52h1,
Or5a1, Or5a3, Or5ac16, Or5af2, Or5ar1, Or5b116, Or5b123, Or5b12b, Or5b24, Or5d40, Or5d43, Or5m11, Or5m11b, Or5m9, Or5o1, Or5p5, Or5p54, Or5p60, Or5p70, Or5p72, Or5p73, Or5p76, Or5p80, Or5t9, Or6c5,
Or6c68, Or6c74, Or6d13, Or6e1, Or6z3, Or7a36, Or7d9, Or7e174, Or7g16, Or7g17, Or7g20, Or7g22, Or7g34, Or8b101, Or8b42, Or8b50, Or8b55, Or8c13, Or8g18, Or8g21, Or8h7, Or8k18, Or8k20, Or8k3, Or8k30,
Or8k32, Or8k37, Or9g3, Or9i16, Or9i2, Ormdl1, Osbpl10, Osbpl1a, Osbpl9, Osr2, Ostf1, Ostn, Otor, Otud5, Otud6a, P2rx3, P2ry10, P2ry13, P3r3urf, P4ha1, Pabir2, Pacrg, Papss2, Parp11, Parp2,
Parp4, Parp6, Pars2, Pate11, Pax9, Pbrm1, Pcdh20, Pcdha10, Pcdha3, Pcdha4, Pcdha4b, Pcdhac2, Pcdhb5, Pcdhga12, Pcdhga4, Pcdhga5, Pcdhga6, Pcdhgb5, Pcdhgb6, Pclaf, Pcmtd2, Pdcl2, Pde3a, Pde6a, Pde6b,
Pdgfrb, Pdha1, Pdk3, Pdp2, Pdx1, Pdzk1, Pecam1, Pex11b, Pex2, Pex39, Pex6, Pfas, Pfkp, Pglyrp3, Pgp, Phf1, Phf10, Phf20l1, Phf8l, Phyhipl, Pi4k2b, Pias1, Pih1d2, Pik3c2g, Pik3r1,
Plaa, Plac8, Plod2, Plod3, Plpp5, Plvap, Plxdc2, Plxna1, Pnkd, Pnliprp2, Pnn, Pnrc1, Pnrc2, Poglut1, Polr1a, Pon2, Pou2f2, Pou6f1, Ppfibp1, Ppip5k1, Ppp1r11, Ppp1r3c, Ppp1r42, Ppp3cb, Pramel3a,
Pramel7, Prap1, Prc1, Prdx1, Prh1, Prkacb, Prkd1, Prl2b1, Prl3d1, Prl3d2, Prl3d3, Prl7a1, Prmt1, Prmt2ip, Prmt7, Prnd, Prol1, Prorp, Prpf38b, Prr16, Prr19, Prrg4, Prrt3, Prrx2, Prss35,
Prss37, Prss55, Psd3, Psma2, Psma8, Psmb1, Psmc3, Psmd3, Psmd7, Psme4, Pstpip2, Ptcd1, Ptcd3, Ptch1, Ptf1a, Ptov1, Ptp4a1, Ptpmt1, Ptpn18, Ptpn5, Ptpn6, Ptrhd1, Pum3, Pvr, Pzp2,
Qpct, Qrfpr, Qtgal, Rab22a, Rab33b, Rab3a, Rab3il1, Rab5if, Rabggtb, Rac2, Rad51c, Ralgapa1, Ralgapa2, Ralgds, Ralyl, Ramacl, Ranbp3, Rasgrp1, Rbm6, Reg3a, Reg3d, Rell2, Rexo2, Rfc5, Rfesd,
Rfx4, Rhoc, Rhog, Rhoq, Rhot1, Rhox12, Rigi, Cck, Ripply1, Rmp24, Rn4.5s, Rnase11, Rnase13, Rnf122, Rnf128, Rnf13, Rnf144b, Rnf150, Rnf180, Rora, Rp1, Rpf1, Rpl10, Rpl27, Rpl3l,
Rpl7l1, Rps29, Rps4x, Rps6ka4, Rps9, Rpusd3, Rragb, Rrs1, Rs1, Rsl24d1, Rtl3, Rtn2, Rundc3a, Ruvbl1, S100a16, S100a7a, S1pr1, Sack1g, Samd14, Samt2, Sap30, Sar1b, Scd1, Scnn1b, Scrn2,
Scyl2, Sdcbp, Sdcbp2, Sdhaf4, Sec14l5, Sec22a, Sec24b, Sec61a1, Sec63, Secisbp2l, Sema3a, Serpina1a, Serpina1b, Serpina1c, Serpina1d, Serpina1e, Serpinb6d, Serping1, Sertad2, Sesn2, Sesn3, Sfrp2, Sfswap, Sp5, Sgpp1,
Sh3bgrl2, Sh3bgrl3, Sh3glb2, Sh3kbp1, Shroom4, Sidt2, Sirpb1a, Sirpb1b, Sirpd, Sirt1, Sirt7, Ska1, Skic3, Skint11, Slc10a1, Slc17a2, Slc1a3, Slc20a2, Slc22a13, Slc24a3, Slc25a14, Slc25a17, Slc25a18, Slc25a25, Slc25a32,
Slc26a5, Slc27a2, Slc27a4, Slc29a1, Slc30a4, Slc32a1, Slc35a5, Slc35g2, Slc36a1, Slc38a7, Slc39a11, Slc39a14, Slc39a4, Slc47a2, Slc49a4, Slc66a2, Slc68a1, Slc6a11, Slc6a3, Slc71a2, Slc7a12, Slc7a4, Slc7a9, Slc9a6, Slc9a7,
Slco1b2, Slitrk5, Smarca4, Smarce1, Smim26, Smpd4, Snca, Snord116, Snord116l1, Snord116l2, Snu13, Snw1, Snx10, Snx12, Snx15, Snx20, Snx5, Snx6, Snx9, Sorcs1, Sostdc1, Spag9, Spata13, Spata24, Spata3,
Spc24, Spop, Sprr2i, Mucl2, Sqor, Srgap2, Srp19, Srsf11, Srsf12, Srsf5, Ssrp1, Ssxb1, Ssxb10, Ssxb2, Ssxb5, Ssxb8, Ssxb9, Stard5, Stard6, Stat4, Stau1, Steap3, Stoml3, Strc, Stx3,
Sufu, Sult1a1, Sult2a8, Sumo2, Sv2b, Swap70, Syde2, Syt11, Syt17, Syt3, Sytl2, Szrd1, T2, Taar1, Taar3, Tacr1, Tada1, Taf1, Taf7l2, Tapbpl, Tas2r121, Tas2r124, Tas2r125, Tas2r134, Tas2r136,
Tbc1d7, Tbc1d9, Tbce, Tbp, Tbrg1, Tbx15, Tcf7l2, Tdpoz5, Tdpoz7, Tdrd12, Tekt2, Telo2, Tent4b, Tesl1, Tex14, Tex15, Tex29, Tex48, Tex50, Tfcp2, Tfeb, Tgfb1i1, Tgfb2, Tgif2lx1, Tgif2lx2,
Tgoln1, Tgoln2, Thbs3, Themis3, Ticam1, Timd5, Timeless, Timm21, Timm8b, Tk1, Tkt, Tldc2, Tlr12, Tlr13, Tlx1, Tmed10, Tmem102, Tmem109, Tmem117, Tmem135, Tmem196, Tmem214, Tmem225, Tmem243, Tmem252,
Tmem39a, Tmem42, Tmem44, Tmem82, Tmem86a, Tmf1, Tmprss11g, Tmprss5, Tmt1a, Tmx2, Tnfaip8, Tnnt2, Togaram2, Tomm7, Topaz1, Topbp1, Tpbgl, Tpd52, Trabd2b, Traf2, Tram1, Trap1a, Trappc3l, Trim17, Trim2,
Trim50, Trim6, Trim8, Triml2, Trir, Trmt2b, Trpc2, Try10, Tspan33, Tspyl1, Tsr3, Ttr, Ttyh1, Tube1, Tubg2, Txlna, Ube3d, Ubl3, Ubn2, Ubqln3, Ubqln5, Ubr4, Ubxn4, Uchl4, Ucn,
Ugt8a, Uhmk1, Unc13a, Uox, Upk3b, Uqcc1, Uqcr10, Uqcrb, Uso1, Usp12, Usp2, Usp6nl, Uty, Vamp7, Vamp8, Vcan, Vcpip1, Vcpkmt, Vegfb, Vgll4, Vmn1r178, Vmn1r192, Vmn1r212, Vmn1r213, Vmn1r220,
Vmn1r226, Vmn1r231, Vmn1r26, Vmn1r74, Vmn1r76, Vmn1r81, Vmn1r85, Vmn1r9, Vmn2r10, Vmn2r106, Vmn2r11, Vmn2r14, Vmn2r15, Vmn2r4, Vmn2r52, Vmn2r6, Vmn2r60, Vmn2r65, Vmn2r7, Vmn2r77, Vmn2r78, Vmn2r79, Vpreb3, Vps33a, Vps4b,
Blm, Vwa2, Vwa3a, Vxn, Wasf3, Wdfy3, Wdr11, Wdr47, Wdr62, Wdr83, Wfdc15a, Wfdc16, Wfdc2, Wfdc3, Wfdc8, Wnt16, Wnt5a, Wnt7b, Wnt9b, Wsb1, Xk, Xrra1, Yae1d1, Ypel2, Ywhah,
Ywhaq, Yy1, Zbtb16, Zc2hc1a, Zc3h11a, Zc3hav1l, Zc3hc1, Zcchc12, Zcchc13, Zdhhc12, Pex1, Zfp266, Zfp280c, Zfp358, Zfp507, Zfp560, Zfp58, Zfp641, Zfp644, Zfp709, Zfp764, Zfp820, Zfp882, Zfp932, Zfp963,
Zfpl1, Zfy2, Zfyve1, Zkscan4, Zmat1, Zmat2, Zmiz2, Zmym5, Zscan21, Zscan22, Zscan29, Zxdc, Zzz3
